Organism: Rattus norvegicus
Source: Rat Genome Database disease ontology annotations
Evidence codes: ISO sequence orthology

Genes annotated directly (2):
- Cd1d1 (CD1d1 molecule): ISO PMID:32463330
- Mavs (mitochondrial antiviral signaling protein): severity, ISO PMID:25953917

Disease: Metapneumovirus infections
Infections with viruses of the genus Metapneumovirus, a genus of the subfamily PNEUMOVIRINAE that includes human Metapneumovirus and avian Metapneumovirus.
Identifier: DOID:9005757
Synonyms: Metapneumovirus infection
Parent terms: is a Pneumovirinae infections
